# NEXN

Organism: Homo sapiens
Source: miEAA, NPInter mature

microRNAs (45):
hsa-miR-122-3p, hsa-miR-3202, hsa-miR-1179, hsa-miR-218-1-3p, hsa-miR-224-3p, hsa-miR-29b-1-5p, hsa-miR-29b-2-5p, hsa-miR-3153, hsa-miR-556-3p, hsa-miR-524-3p, hsa-miR-539-5p, hsa-miR-4258, hsa-miR-548u, hsa-miR-4311, hsa-miR-889-3p, hsa-miR-371a-3p, hsa-miR-141-3p, hsa-miR-185-3p, hsa-miR-149-3p, hsa-miR-519c-3p, hsa-miR-522-3p, hsa-miR-1282, hsa-miR-943, hsa-miR-4268, hsa-miR-1322,
hsa-miR-1255b-5p, hsa-miR-1255a, hsa-miR-138-2-3p, hsa-miR-205-3p, hsa-miR-3180-3p, hsa-miR-4270, hsa-miR-23b-3p, hsa-miR-369-3p, hsa-miR-103a-2-5p, hsa-miR-26b-3p, hsa-miR-4290, hsa-miR-23a-3p, hsa-miR-3134, hsa-miR-200a-3p, hsa-miR-888-3p, hsa-miR-217-5p, hsa-miR-3123, hsa-miR-875-3p, hsa-miR-3148, hsa-miR-4306
